SPOCK2 (Homo sapiens): relations recorded in MSigDB transcription factor motif sets

SPOCK2 has its expression controlled by AHR; AR; ATF3; E2F1; ESR1; FOXF2; HNF1A; IL10; LEF1; MEIS1; MSX1; MYB; NR1H4; REPIN1; RORA; TCF12; TCF3; TCF4; TFAP4; TFCP2; TGIF1; ZNF384.